# PMC6778369-12935 2019 979 MOESM5 ESM.xlsx-Sheet1-FGR FGR

Organism: Homo sapiens
Source: Enrichr library Rummagene kinases
Set type: gene sets mined from supplementary tables of open-access papers
Resource: https://rummagene.com/

Genes (28):
ADORA3, ALOX5AP, APBB1IP, B2M, BCL3, BMF, CAPG, CTNNB1, DUSP6, GPR132, HES1, HOXA5, IRF1, MMP9, PLAU, PLCB2, PLEKHO1, PPARG, PRAM1, PSTPIP1, RHOH, S100A4, SH3BGRL3, SKIL, STING1,
SYNJ2, TAGLN2, TMC8

Study: PMC6778369
